histone deacetylase complex (GO:0000118)
Gallus gallus, miEAA, GO Annotations indirect mature

microRNAs (1):
gga-miR-365-3p
